Gorilla gorilla gorilla: curated Gene Ontology annotations (part 4 of 5)
Source: UniProt-GOA
Evidence codes: EXP inferred from experiment; IDA direct assay; IKR key residues; ISS sequence or structural similarity

methylglyoxal biosynthetic process (biological process, GO:0019242)
- TPI1: involved in, ISS

microtubule cytoskeleton organization (biological process, GO:0000226)
- MAPT: involved in, ISS

middle ear morphogenesis (biological process, GO:0042474)
- GSC (Homeobox protein goosecoid): involved in, ISS

mitochondrial electron transport, NADH to ubiquinone (biological process, GO:0006120)
- MT-ND6: involved in, ISS
- MT-ND5: involved in, ISS
- MT-ND1: involved in, ISS
- NDUFS2: involved in, ISS
- NDUFS7: involved in, ISS
- NDUFS1: involved in, ISS
- NDUFS8: involved in, ISS
- NDUFV1: involved in, ISS
- MT-ND4: involved in, ISS
- MT-ND2: involved in, ISS
- MT-ND3: involved in, ISS
- NDUFS3: involved in, ISS
- NDUFV2: involved in, ISS

mitochondrial fragmentation involved in apoptotic process (biological process, GO:0043653)
- BAX: involved in, ISS

mitochondrial fusion (biological process, GO:0008053)
- BAX: involved in, ISS

mitochondrial respiratory chain complex I assembly (biological process, GO:0032981)
- MT-ND6: involved in, ISS
- MT-ND5: involved in, ISS
- MT-ND1: involved in, ISS
- NDUFS2: involved in, ISS
- NDUFS7: involved in, ISS
- NDUFA6: involved in, ISS
- NDUFS1: involved in, ISS
- NDUFS8: involved in, ISS
- MT-ND4: involved in, ISS
- NDUFS5: involved in, ISS
- MT-ND2: involved in, ISS
- NDUFAF1: involved in, ISS
- NDUFS4: involved in, ISS
- NDUFS3: involved in, ISS

mitochondrial tRNA 3'-end processing (biological process, GO:1990180)
- ELAC2: involved in, ISS

mitochondrion organization (biological process, GO:0007005)
- CAV2: involved in, ISS

monocyte activation (biological process, GO:0042117)
- HYAL2: involved in, ISS

monocyte chemotaxis (biological process, GO:0002548)
- CCL3: involved in, ISS
- PTPRO: involved in, ISS

monocyte differentiation (biological process, GO:0030224)
- VEGFA: involved in, ISS

multicellular organismal-level water homeostasis (biological process, GO:0050891)
- CFTR: involved in, ISS

muscle filament sliding (biological process, GO:0030049)
- TNNT2: involved in, ISS

myoblast migration (biological process, GO:0051451)
- SIX1: involved in, ISS

myoblast migration involved in skeletal muscle regeneration (biological process, GO:0014839)
- MSTN: involved in, ISS

necroptotic process (biological process, GO:0070266)
- RIPK3: involved in, ISS

necroptotic signaling pathway (biological process, GO:0097527)
- TNF (Tumor necrosis factor): involved in, ISS

negative regulation of ATP-dependent activity (biological process, GO:0032780)
- TNNT2: involved in, ISS

negative regulation of CD8-positive, alpha-beta T cell activation (biological process, GO:2001186)
- G3QW36: involved in, ISS

negative regulation of D-glucose import across plasma membrane (biological process, GO:0046325)
- LEP: involved in, ISS

negative regulation of DNA-templated transcription (biological process, GO:0045892)
- PPM1F: involved in, ISS
- NDUFA13: involved in, ISS
- TGFB1: involved in, ISS
- BMP2: involved in, ISS
- MSX2: involved in, ISS
- TWIST1 (Twist-related protein 1): involved in, ISS

negative regulation of ERK1 and ERK2 cascade (biological process, GO:0070373)
- FLCN: involved in, ISS

negative regulation of Rho protein signal transduction (biological process, GO:0035024)
- FLCN: involved in, ISS

negative regulation of T cell activation via T cell receptor contact with antigen bound to MHC molecule on antigen presenting cell (biological process, GO:2001189)
- G3QW36: involved in, ISS

negative regulation of T cell mediated cytotoxicity (biological process, GO:0001915)
- G3QW36: involved in, ISS

negative regulation of T cell migration (biological process, GO:2000405)
- APOD: involved in, ISS

negative regulation of T cell proliferation (biological process, GO:0042130)
- G3QW36: involved in, ISS

negative regulation of TOR signaling (biological process, GO:0032007)
- FLCN: involved in, ISS
- FNIP1: involved in, ISS

negative regulation of activation-induced cell death of T cells (biological process, GO:0070236)
- FADD: involved in, ISS

negative regulation of activin receptor signaling pathway (biological process, GO:0032926)
- MAGI2: involved in, ISS

negative regulation of adenylate cyclase-activating G protein-coupled receptor signaling pathway (biological process, GO:0106072)
- ASIP: involved in, ISS
- PDE2A: involved in, ISS

negative regulation of alpha-beta T cell activation (biological process, GO:0046636)
- G3QW36: involved in, ISS

negative regulation of amyloid fibril formation (biological process, GO:1905907)
- APOE: involved in, ISS

negative regulation of angiogenesis (biological process, GO:0016525)
- SULF1: involved in, ISS
- STAT1: involved in, ISS

negative regulation of apoptotic process (biological process, GO:0043066)
- ANG: involved in, ISS
- ZNF16: involved in, ISS
- AHI1: involved in, ISS
- VEGFA: involved in, ISS

negative regulation of appetite by leptin-mediated signaling pathway (biological process, GO:0038108)
- LEP: involved in, ISS

negative regulation of autophagy (biological process, GO:0010507)
- LEP: involved in, ISS

negative regulation of blood vessel endothelial cell migration (biological process, GO:0043537)
- TGFB1: involved in, ISS

negative regulation of bone development (biological process, GO:1903011)
- BGLAP: involved in, ISS

negative regulation of calcium ion transport (biological process, GO:0051926)
- G3QW36: involved in, ISS

negative regulation of canonical NF-kappaB signal transduction (biological process, GO:0043124)
- STAT1: involved in, ISS

negative regulation of canonical Wnt signaling pathway (biological process, GO:0090090)
- CAV1: involved in, ISS
- PTPRO: involved in, ISS

negative regulation of cardiac muscle cell differentiation (biological process, GO:2000726)
- BMP2: involved in, ISS

negative regulation of cell adhesion (biological process, GO:0007162)
- DEFB118: involved in, ISS

negative regulation of cell cycle (biological process, GO:0045786)
- TGFB1: involved in, ISS
- BMP2: involved in, ISS
- G3QW36: involved in, ISS

negative regulation of cell growth (biological process, GO:0030308)
- HYAL1: involved in, ISS
- TGFB1: involved in, ISS
- HYAL2: involved in, ISS
- TGFB2: involved in, ISS

negative regulation of cell migration (biological process, GO:0030336)
- SULF1: involved in, ISS
- MAGI2: involved in, ISS
- DPEP1: involved in, ISS

negative regulation of cell population proliferation (biological process, GO:0008285)
- ADGRG1: involved in, ISS
- TGFB3: involved in, ISS
- TGFB1: involved in, ISS
- MAGI2: involved in, ISS
- GPLD1: involved in, ISS
- BMP2: involved in, ISS
- TGFB2: involved in, ISS

negative regulation of cell proliferation involved in kidney development (biological process, GO:1901723)
- FLCN: involved in, ISS

negative regulation of cell-cell adhesion mediated by cadherin (biological process, GO:2000048)
- TGFB1: involved in, ISS

negative regulation of chondrocyte proliferation (biological process, GO:1902731)
- BMPR1B: involved in, ISS

negative regulation of cytokine production involved in immune response (biological process, GO:0002719)
- G3QW36: involved in, ISS

negative regulation of cytokine production involved in inflammatory response (biological process, GO:1900016)
- APOD: involved in, ISS

negative regulation of dendritic cell apoptotic process (biological process, GO:2000669)
- G3QW36: involved in, ISS

negative regulation of dendritic cell differentiation (biological process, GO:2001199)
- G3QW36: involved in, ISS

negative regulation of endocytosis (biological process, GO:0045806)
- G3QW36: involved in, ISS

negative regulation of endothelial cell migration (biological process, GO:0010596)
- SP100: involved in, ISS

negative regulation of endothelial cell proliferation (biological process, GO:0001937)
- CAV2: involved in, ISS
- SULF1: involved in, ISS
- STAT1: involved in, ISS

negative regulation of eosinophil extravasation (biological process, GO:2000420)
- PTGER4: involved in, ISS

negative regulation of epithelial cell proliferation (biological process, GO:0050680)
- TGFB1: involved in, ISS
- TGFB2: involved in, ISS

negative regulation of fat cell differentiation (biological process, GO:0045599)
- TGFB1: involved in, ISS

negative regulation of fatty acid biosynthetic process (biological process, GO:0045717)
- BRCA1: involved in, ISS

negative regulation of ferroptosis (biological process, GO:0110076)
- ADGRG1: involved in, ISS

negative regulation of fibroblast growth factor receptor signaling pathway (biological process, GO:0040037)
- SULF1: involved in, ISS

negative regulation of fibroblast migration (biological process, GO:0010764)
- HYAL2: involved in, ISS

negative regulation of focal adhesion assembly (biological process, GO:0051895)
- APOD: involved in, ISS

negative regulation of gene expression (biological process, GO:0010629)
- CCL3: involved in, ISS
- CD34: involved in, ISS
- TGFB1: involved in, ISS
- HMGB2: involved in, ISS
- POU5F1: involved in, ISS

negative regulation of glomerular filtration (biological process, GO:0003105)
- F2R: involved in, ISS

negative regulation of hyaluronan biosynthetic process (biological process, GO:1900126)
- TGFB1: involved in, ISS

negative regulation of inflammatory response (biological process, GO:0050728)
- TYRO3: involved in, ISS
- PTGER4: involved in, ISS

negative regulation of innate immune response (biological process, GO:0045824)
- TYRO3: involved in, ISS

negative regulation of integrin activation (biological process, GO:0033624)
- PTGER4: involved in, ISS

negative regulation of interferon-beta production (biological process, GO:0032688)
- G3QW36: involved in, ISS

negative regulation of interleukin-10 production (biological process, GO:0032693)
- G3QW36: involved in, ISS

negative regulation of interleukin-12 production (biological process, GO:0032695)
- G3QW36: involved in, ISS

negative regulation of interleukin-2 production (biological process, GO:0032703)
- CD34: involved in, ISS

negative regulation of lipopolysaccharide-mediated signaling pathway (biological process, GO:0031665)
- DEFB118: involved in, ISS

negative regulation of lipoprotein lipid oxidation (biological process, GO:0060588)
- APOD: involved in, ISS

negative regulation of macrophage cytokine production (biological process, GO:0010936)
- TGFB3: involved in, ISS
- TGFB1: involved in, ISS
- TGFB2: involved in, ISS

negative regulation of metanephric nephron tubule epithelial cell differentiation (biological process, GO:0072308)
- STAT1: involved in, ISS

negative regulation of monocyte chemotactic protein-1 production (biological process, GO:0071638)
- APOD: involved in, ISS

negative regulation of mononuclear cell proliferation (biological process, GO:0032945)
- G3QW36: involved in, ISS

negative regulation of myoblast differentiation (biological process, GO:0045662)
- TGFB1: involved in, ISS

negative regulation of myoblast proliferation (biological process, GO:2000818)
- MSTN: involved in, ISS

negative regulation of natural killer cell mediated cytotoxicity (biological process, GO:0045953)
- G3QW36: involved in, ISS

negative regulation of neuron apoptotic process (biological process, GO:0043524)
- TYRO3: involved in, ISS
- F2R: involved in, ISS
- PPARGC1A: involved in, ISS
- SIX1: involved in, ISS

negative regulation of neuron migration (biological process, GO:2001223)
- ADGRG1: involved in, ISS

negative regulation of osteoclast development (biological process, GO:2001205)
- G3QW36: involved in, ISS

negative regulation of osteoclast differentiation (biological process, GO:0045671)
- CCL3: involved in, ISS

negative regulation of oxidative stress-induced intrinsic apoptotic signaling pathway (biological process, GO:1902176)
- PPIA: involved in, ISS

negative regulation of phosphatidylinositol 3-kinase/protein kinase B signal transduction (biological process, GO:0051898)
- FLCN: involved in, ISS
- MAGI2: involved in, ISS
- HYAL2: involved in, ISS

negative regulation of platelet-derived growth factor receptor signaling pathway (biological process, GO:0010642)
- APOD: involved in, ISS

negative regulation of prostatic bud formation (biological process, GO:0060686)
- SULF1: involved in, ISS

negative regulation of protein K48-linked ubiquitination (biological process, GO:0061944)
- PPIA: involved in, ISS

negative regulation of protein binding (biological process, GO:0032091)
- BAX: involved in, ISS

negative regulation of protein export from nucleus (biological process, GO:0046826)
- SP100: involved in, ISS

negative regulation of protein import into nucleus (biological process, GO:0042308)
- APOD: involved in, ISS

negative regulation of protein kinase activity (biological process, GO:0006469)
- PPIA: involved in, ISS

negative regulation of protein phosphorylation (biological process, GO:0001933)
- PPIA: involved in, ISS

negative regulation of renin secretion into blood stream (biological process, GO:1900134)
- F2R: involved in, ISS

negative regulation of retinoic acid biosynthetic process (biological process, GO:1900053)
- AKR1C3: involved in, ISS

negative regulation of satellite cell differentiation (biological process, GO:1902725)
- MSTN: involved in, ISS

negative regulation of serotonin secretion (biological process, GO:0014063)
- HTR1B: involved in, ISS
- G3QW36: involved in, ISS

negative regulation of skeletal muscle satellite cell proliferation (biological process, GO:1902723)
- MSTN: involved in, ISS

negative regulation of skeletal muscle tissue development (biological process, GO:0048642)
- TGFB1: involved in, ISS

negative regulation of smooth muscle cell proliferation (biological process, GO:0048662)
- ANG: involved in, ISS
- APOD: involved in, ISS

negative regulation of smooth muscle cell-matrix adhesion (biological process, GO:2000098)
- APOD: involved in, ISS

negative regulation of stress-activated MAPK cascade (biological process, GO:0032873)
- PPIA: involved in, ISS

negative regulation of synapse maturation (biological process, GO:2000297)
- ARHGEF15: involved in, ISS

negative regulation of syncytium formation by plasma membrane fusion (biological process, GO:0034242)
- ERVFRD-1 (Syncytin-2): involved in, ISS
- ERVW-1 (Syncytin-1): involved in, ISS

negative regulation of toll-like receptor signaling pathway (biological process, GO:0034122)
- TYRO3: involved in, ISS

negative regulation of transcription by RNA polymerase II (biological process, GO:0000122)
- FNIP2: involved in, ISS
- FLCN: involved in, ISS
- FNIP1: involved in, ISS
- CAV1: involved in, ISS
- BMP2: acts upstream of, ISS
- PDE2A: involved in, ISS
- MSX2: involved in, ISS

negative regulation of transforming growth factor beta production (biological process, GO:0071635)
- G3QW36: involved in, ISS

negative regulation of transforming growth factor beta3 production (biological process, GO:0032913)
- G3QPM5: involved in, ISS

negative regulation of triglyceride catabolic process (biological process, GO:0010897)
- GPLD1: involved in, ISS

negative regulation of tumor necrosis factor production (biological process, GO:0032720)
- G3QW36: involved in, ISS

negative regulation of type II interferon production (biological process, GO:0032689)
- G3QW36: involved in, ISS

negative regulation of vascular permeability (biological process, GO:0043116)
- PDE2A: involved in, ISS

neural crest cell fate specification (biological process, GO:0014036)
- GSC: involved in, ISS

neural precursor cell proliferation (biological process, GO:0061351)
- NDUFS2: involved in, ISS

neurogenesis (biological process, GO:0022008)
- NDUFS2: involved in, ISS

neuron cellular homeostasis (biological process, GO:0070050)
- TYRO3: involved in, ISS

neuron migration (biological process, GO:0001764)
- DNAAF4: involved in, ISS

neuron projection development (biological process, GO:0031175)
- APOE: involved in, ISS
- PQBP1: involved in, ISS

neuropeptide catabolic process (biological process, GO:0010813)
- CTSH: involved in, ISS

neutrophil activation (biological process, GO:0042119)
- CAMP: involved in, ISS

neutrophil chemotaxis (biological process, GO:0030593)
- CCL3: involved in, ISS
- PPIA: involved in, ISS

obsolete vesicle docking (biological process, GO:0048278)
- CAV2: involved in, ISS PMID:12743374

olfactory bulb development (biological process, GO:0021772)
- FUT1: involved in, ISS

oligodendrocyte progenitor proliferation (biological process, GO:0070444)
- ADGRG1: involved in, ISS

oligosaccharide metabolic process (biological process, GO:0009311)
- FUT5: involved in, ISS

organ induction (biological process, GO:0001759)
- SIX1: involved in, ISS

ossification (biological process, GO:0001503)
- GPLD1: involved in, ISS

osteoblast differentiation (biological process, GO:0001649)
- CCL3: involved in, ISS
- BMP2: involved in, ISS
- MSX2: involved in, ISS

ovulation cycle (biological process, GO:0042698)
- TYRO3: involved in, ISS

paracrine signaling (biological process, GO:0038001)
- CD34: involved in, ISS

pattern specification process (biological process, GO:0007389)
- SIX1: involved in, ISS

peptide metabolic process (biological process, GO:0006518)
- MME: involved in, ISS

peptidyl-methionine modification (biological process, GO:0018206)
- APOA2 (Apolipoprotein A-II): involved in, ISS
- APOA1: involved in, ISS

peripheral nervous system axon regeneration (biological process, GO:0014012)
- APOD: involved in, ISS

phagocytosis (biological process, GO:0006909)
- LEP: involved in, ISS

phagocytosis, engulfment (biological process, GO:0006911)
- GSN: involved in, ISS (has input collagen type I trimer)
- AIF1: involved in, ISS

phosphate-containing compound metabolic process (biological process, GO:0006796)
- TGFB1: involved in, ISS

phosphatidylinositol biosynthetic process (biological process, GO:0006661)
- PLCG2: involved in, ISS

phospholipase C-activating G protein-coupled receptor signaling pathway (biological process, GO:0007200)
- ADGRG1: involved in, ISS
- F2R: involved in, ISS
- VEGFA: involved in, ISS
- MRGPRX2: involved in, ISS

photoreceptor cell outer segment organization (biological process, GO:0035845)
- AHI1: involved in, ISS

phototransduction, visible light (biological process, GO:0007603)
- CHRM1: involved in, ISS (occurs in pinealocyte)

platelet activation (biological process, GO:0030168)
- PPIA: involved in, ISS
- TYRO3: involved in, ISS

platelet aggregation (biological process, GO:0070527)
- PPIA: involved in, ISS
- TYRO3: involved in, ISS

podocyte development (biological process, GO:0072015)
- MAGI2: involved in, ISS

podocyte differentiation (biological process, GO:0072112)
- G3QPM5: involved in, ISS
- PTPRO: involved in, ISS

positive chemotaxis (biological process, GO:0050918)
- MET (Hepatocyte growth factor receptor): involved in, ISS

positive regulation of ATP-dependent activity (biological process, GO:0032781)
- TNNT2: involved in, ISS

positive regulation of B cell apoptotic process (biological process, GO:0002904)
- FNIP1: involved in, ISS

positive regulation of BMP signaling pathway (biological process, GO:0030513)
- SULF1: involved in, ISS

positive regulation of CD8-positive, alpha-beta cytotoxic T cell extravasation (biological process, GO:2000454)
- FADD: involved in, ISS

positive regulation of DNA-templated transcription (biological process, GO:0045893)
- TGFB3: involved in, ISS
- BRCA1: involved in, ISS
- PPARGC1A: involved in, ISS
- SIX1: involved in, ISS
- STAT1: involved in, ISS
- TGFBR1: involved in, ISS

positive regulation of ERK1 and ERK2 cascade (biological process, GO:0070374)
- CHI3L1: involved in, ISS
- F2RL1: involved in, ISS
- CCL3: involved in, ISS
- F2R: involved in, ISS
- C5AR1: involved in, ISS

positive regulation of G1/S transition of mitotic cell cycle (biological process, GO:1900087)
- AIF1: involved in, ISS

positive regulation of MAPK cascade (biological process, GO:0043410)
- PPIA: involved in, ISS
- TRIM5: involved in, ISS
- F2R: involved in, ISS
- VEGFA: involved in, ISS
- LEP: involved in, ISS

positive regulation of NLRP3 inflammasome complex assembly (biological process, GO:1900227)
- MYD88: involved in, ISS
- TLR4: involved in, ISS

positive regulation of Rho protein signal transduction (biological process, GO:0035025)
- ADGRG1: involved in, ISS
- F2RL1: involved in, ISS
- F2R: involved in, ISS

positive regulation of SMAD protein signal transduction (biological process, GO:0060391)
- TGFB1: involved in, ISS
- BMP2: involved in, ISS
- TGFB2: involved in, ISS

positive regulation of T cell mediated cytotoxicity (biological process, GO:0001916)
- FADD: involved in, ISS

positive regulation of T cell migration (biological process, GO:2000406)
- AIF1: involved in, ISS

positive regulation of T cell proliferation (biological process, GO:0042102)
- AIF1: involved in, ISS
- LEP: involved in, ISS

positive regulation of TOR signaling (biological process, GO:0032008)
- F3: involved in, ISS
- FLCN: involved in, ISS
- LEP: involved in, ISS

positive regulation of TORC1 signaling (biological process, GO:1904263)
- FNIP2: involved in, ISS

positive regulation of Wnt signaling pathway (biological process, GO:0030177)
- SULF1: involved in, ISS

positive regulation of activated T cell proliferation (biological process, GO:0042104)
- FADD: involved in, ISS
- G3QPM5: involved in, ISS

positive regulation of adaptive immune response (biological process, GO:0002821)
- FADD: involved in, ISS

positive regulation of adenosine receptor signaling pathway (biological process, GO:0060168)
- ACP3: involved in, ISS

positive regulation of amyloid-beta clearance (biological process, GO:1900223)
- APOE: involved in, ISS

positive regulation of angiogenesis (biological process, GO:0045766)
- CHI3L1: involved in, ISS
- HYAL1: involved in, ISS
- F3: involved in, ISS
- CD34: involved in, ISS
- VEGFA: involved in, ISS

positive regulation of apoptotic process (biological process, GO:0043065)
- FLCN: involved in, ISS
- GPLD1: involved in, ISS
- STAT1: acts upstream of or within positive effect, ISS
- BMP2: involved in, ISS
- BAX: involved in, ISS
- G3QW36: involved in, ISS

positive regulation of axon extension (biological process, GO:0045773)
- MAPT: involved in, ISS

positive regulation of axon extension involved in axon guidance (biological process, GO:0048842)
- MEGF8: involved in, ISS (occurs in trigeminal nerve; occurs in dorsal root ganglion; occurs in radial nerve; occurs in vagus nerve)

positive regulation of blood coagulation (biological process, GO:0030194)
- F2R: involved in, ISS

positive regulation of blood vessel endothelial cell migration (biological process, GO:0043536)
- TGFB1: involved in, ISS
- VEGFA: involved in, ISS

positive regulation of bone mineralization (biological process, GO:0030501)
- BMP2: involved in, ISS

positive regulation of bone mineralization involved in bone maturation (biological process, GO:1900159)
- BMP2: involved in, ISS

positive regulation of branching involved in ureteric bud morphogenesis (biological process, GO:0090190)
- SIX1: involved in, ISS

positive regulation of brown fat cell differentiation (biological process, GO:0090336)
- SIX1: involved in, ISS

positive regulation of calcium ion transport (biological process, GO:0051928)
- CCL3: involved in, ISS
- F2R: involved in, ISS

positive regulation of calcium-mediated signaling (biological process, GO:0050850)
- CCL3: involved in, ISS

positive regulation of canonical NF-kappaB signal transduction (biological process, GO:0043123)
- TRIM5: involved in, ISS

positive regulation of cardioblast differentiation (biological process, GO:0051891)
- TGFB2: involved in, ISS

positive regulation of cartilage development (biological process, GO:0061036)
- BMP2: involved in, ISS
- BMPR1B: involved in, ISS

positive regulation of cell adhesion (biological process, GO:0045785)
- ADGRG1: involved in, ISS
- HYAL1: involved in, ISS
- TFE3: involved in, ISS
- VEGFA: involved in, ISS

positive regulation of cell adhesion mediated by integrin (biological process, GO:0033630)
- TGFB2: involved in, ISS

positive regulation of cell cycle phase transition (biological process, GO:1901989)
- ZNF16: involved in, ISS

positive regulation of cell growth (biological process, GO:0030307)
- HYAL1: involved in, ISS

positive regulation of cell migration (biological process, GO:0030335)
- CTSH: involved in, ISS
- F2RL1: involved in, ISS
- CCL3: involved in, ISS
- TGFB1: involved in, ISS; involved in, ISS (part of cellular response to transforming growth factor beta stimulus)
- F2R: involved in, ISS

positive regulation of cell migration involved in sprouting angiogenesis (biological process, GO:0090050)
- VEGFA: involved in, ISS

positive regulation of cell population proliferation (biological process, GO:0008284)
- TGFB3: involved in, ISS
- TGFB1: involved in, ISS
- ZNF16: involved in, ISS
- F2R: involved in, ISS
- STAT1: involved in, ISS
- VEGFA: involved in, ISS
- TGFB2: involved in, ISS
- AKR1C3: involved in, ISS

positive regulation of cell proliferation by VEGF-activated platelet derived growth factor receptor signaling pathway (biological process, GO:0038091)
- VEGFA: involved in, ISS

positive regulation of cell-matrix adhesion (biological process, GO:0001954)
- FUT1: involved in, ISS

positive regulation of cell-substrate adhesion (biological process, GO:0010811)
- PPM1F: involved in, ISS

positive regulation of chemokine production (biological process, GO:0032722)
- F2RL1: involved in, ISS
- MRGPRX2: involved in, ISS

positive regulation of chemotaxis (biological process, GO:0050921)
- PPM1F: involved in, ISS
- F2RL1: involved in, ISS
- TGFB1: involved in, ISS

positive regulation of cholesterol efflux (biological process, GO:0010875)
- APOA1: involved in, ISS

positive regulation of collagen biosynthetic process (biological process, GO:0032967)
- TGFB3: involved in, ISS
- TGFB1: involved in, ISS

positive regulation of cytokine production (biological process, GO:0001819)
- MRGPRX2: involved in, ISS

positive regulation of cytokinesis (biological process, GO:0032467)
- PKP4: involved in, ISS

positive regulation of cytosolic calcium ion concentration (biological process, GO:0007204)
- G3QPM5: involved in, ISS
- F2RL1: involved in, ISS
- F2R: involved in, ISS

positive regulation of defense response to virus by host (biological process, GO:0002230)
- PQBP1: involved in, ISS
- G3QW36: involved in, ISS in interaction with taxon 11676

positive regulation of dopamine receptor signaling pathway (biological process, GO:0060161)
- CAV2: involved in, ISS PMID:15569306

positive regulation of endothelial cell apoptotic process (biological process, GO:2000353)
- F3: involved in, ISS
- AKR1C3: involved in, ISS

positive regulation of endothelial cell chemotaxis (biological process, GO:2001028)
- MET: involved in, ISS

positive regulation of endothelial cell migration (biological process, GO:0010595)
- GPLD1: involved in, ISS
- VEGFA: involved in, ISS
- FUT1: involved in, ISS

positive regulation of endothelial cell proliferation (biological process, GO:0001938)
- F3: involved in, ISS
- ANG: involved in, ISS
- VEGFA: involved in, ISS
- TGFBR1: involved in, ISS

positive regulation of endothelial cell-matrix adhesion (biological process, GO:1904906)
- FUT1: involved in, ISS

positive regulation of epidermal growth factor receptor signaling pathway (biological process, GO:0045742)
- TGFB1: acts upstream of, ISS

positive regulation of epithelial cell migration (biological process, GO:0010634)
- PPM1F: involved in, ISS
- CTSH: involved in, ISS
- TGFB2: involved in, ISS

positive regulation of epithelial cell proliferation (biological process, GO:0050679)
- C5AR1: involved in, ISS

positive regulation of epithelial to mesenchymal transition (biological process, GO:0010718)
- TGFB3: involved in, ISS
- TGFB1: involved in, ISS
- AGT: involved in, ISS
- TGFB2: involved in, ISS

positive regulation of erythrocyte differentiation (biological process, GO:0045648)
- ZNF16: involved in, ISS

positive regulation of fibroblast migration (biological process, GO:0010763)
- TGFB1: involved in, ISS

positive regulation of flagellated sperm motility involved in capacitation (biological process, GO:0060474)
- DEFB1: involved in, ISS

positive regulation of focal adhesion assembly (biological process, GO:0051894)
- PPM1F: involved in, ISS

positive regulation of gene expression (biological process, GO:0010628)
- PPM1F: involved in, ISS
- CTSH: involved in, ISS
- LOC101150071: involved in, ISS (has input UniProtKB:E1C3A6)
- CCL3: involved in, ISS
- HMGB2: involved in, ISS
- POU5F1: involved in, ISS
- ACTG2: involved in, ISS (has input UniProtKB:E1C3A6)
- G3QW36: involved in, ISS
- SRY: involved in, ISS
- TGFBR1: involved in, ISS
- ACTA2: involved in, ISS (has input UniProtKB:E1C3A6)
